ZNF268 (zinc finger protein 268)
Homo sapiens, ChEA3 tissue library, urinary

Content: genes co-expressed with the factor in samples of this tissue

Co-expressed genes (300):
ZNF568, AP4S1, ZNF549, ZFP14, ZNF99, ZNF26, ZNF765, ZNF546, ZNF829, SCAI, ZFP82, RP11-111M22.2, HNRNPA1P54, ZNF8, ZNF470, ZNF273, SAG, ZNF570, ZNF793, ZNF605, CEP43, OPRD1, ZNF169, USP8, DNAL1,
ZNF283, GPR82, HELB, ZBTB8B, MTO1, FRRS1L, GPALPP1, OR7D2, FAM227A, FAM221A, ZNF426, ZNF891, ZNF674, SLC60A2, ZNF850, ZNF429, KIR3DX1, CNKSR3, GK5, CTCFL, ZNF844, TCEANC2, ZNF774, C12orf76, PDE12,
SLC24A4, RP11-307A17.2, TMEM236, KCNB1, XPNPEP3, ZNF264, PCDHB1, ORC4, C2orf81, ZNF835, SLC35A3, ZNF506, DMBT1L1, ZNF329, ZKSCAN3, HINFP, ZNF382, GOSR1, ZNF483, NPFFR1, PXMP4, ZNF70, ZNF347, SFT2D2, ZNF714,
ZNF726, CA5B, ZNF566, CIMIP5, ZNF234, CSPG4P12, TCF23, CFAP107, MAPKAPK5, SLC25A45, SLC27A5, ZNF557, CRX, ZNF397, ZNF490, RP11-169L17.3, PAAF1, FAM9C, ZNF843, MYCBPAP, BMPR1A, SLC26A8, TAF8, BEND2, TMEM266,
DRAXIN, C5AR2, THAP6, ZNF37BP, CHST6, RPS6KA5, ZNF677, RNFT2, ZNF431, CLN5, AL354828.1, CA6, MORN3, ZNF383, CTRC, ZNF100, MPLKIP, RP11-586D19.1, LYRM7, ZNF665, NLRP12, MPV17L, WTIP, DNAAF1, ZBTB3,
ZNF556, PCDHA9, GALR1, KCNA7, ZNF788P, ZNF675, CTD-3006G17.2, OLA1P3, RAD51D, P2RX5-TAX1BP3, ARL17B, SVOP, RP11-386I23.1, BCAS4, ZNF20, ZNF492, OTUD6A, PCDHGA8, CYP1A2, EFCAB11, DNAJC24, CTD-2554C21.2, NEK5, AL049794.1, ZNF430,
MRPS17P1, SSTR2, SLC25A16, CTD-2521M24.4, UBXN2A, PLEKHD1, GFOD2, CNDP1, RBM28, RILPL2, ZBTB25, SV2C, FTO, MOGAT3, TLCD2, ZNF790, ZNF814, CASP16P, FERRY3, ADGRD2, C3orf62, ZNF225, ZNF519, PGBD4, PDE11A,
TMEM182, MLANA, PABIR3, ZNF716, GTF2IRD2, ZNF37A, ZNF660, CNR2, TOR1AIP2, ANGEL2, RBM22P2, SCAND2P, BCL2L14, MS4A10, ZNF345, TMEM67, AGO3, WDR31, FBXO48, NKAP, LRCH3, L2HGDH, TSLIG3C, SPN, RP11-74M13.4,
SPP2, WHAMMP2, DNAH2, MTPAP, LRRTM4, CEACAM8, NOS2P3, SOD2, TTC16, KIAA1328, C2orf92, OR51E2, NWD1, A1BG, ZNF567, METTL21A, CYB5R5, ZCCHC8, RP11-286N22.8, KIAA2012, NIBAN3, CCL16, SAR1B, RP11-226E21.4, LRTOMT,
ZBTB8A, KIF6, AGBL2, ASB18, TAS2R4, EIF4E, ZNF527, ZC3H12D, SLC19A4P, RP11-428G5.7, PIGL, ZNF548, ZNF555, ZNF200, RP11-10O17.1, RNF115, LRRC57, RPLP0P2, CFAP97D1, CIROZ, CDKL5, LRIG2, CACNB4, PTGES3L, CTD-2026D20.3,
ZNF724, MEFV, RPAP2, TRMT10B, LRRD1, CSF2RA, CCR4, GNRHR2, WHAMMP3, RP1-217P22.2, KCTD19, KIN, CCDC125, RP11-15G8.1, SLC13A5, HERC4, ECT2L, ZFP30, BLOC1S6, AC105339.1, N4BP2L2, SMG1P7, STRC, UQCRHL, RP11-44F14.1,
SLC4A8, IZUMO2, CRYBB2P1, KRT42P, FAAP24, ETFBKMT, CHST12, RP5-1000K24.2, NOPCHAP1, DSTYK, SENP5, RP11-270M14.1, CTB-134H23.3, PDE6A, TCEANC, PCBD2, CCDC122, PRLHR, TERB1, FAM186A, CCDC27, AFG2A, WBP2NL, DRC8, TMEM170A
